Organism: Homo sapiens
Source: Gene Ontology annotations
Aspect: biological process
Evidence codes: IDA direct assay; IEA electronic annotation; IMP mutant phenotype; ISS sequence or structural similarity; TAS traceable author statement

Genes annotated directly (6):
- GGCX (gamma-glutamyl carboxylase): involved in, IDA PMID:17073445; IEA
- GNAO1 (G protein subunit alpha o1): involved in, ISS
- PNKD (PNKD metallo-beta-lactamase domain containing): involved in, IMP (occurs in hippocampal neuron) PMID:25730884; IEA
- SLC30A1 (solute carrier family 30 member 1): involved in, ISS; IEA
- SYT1 (synaptotagmin 1): involved in, IEA
- SYT11 (synaptotagmin 11): involved in, TAS PMID:21563316

Further genes annotated to more specific terms (1):
PRKN

GO term: negative regulation of neurotransmitter secretion
Any process that stops, prevents, or reduces the frequency, rate or extent of the regulated release of a neurotransmitter.
Identifier: GO:0046929
Synonyms: down regulation of neurotransmitter secretion; down-regulation of neurotransmitter secretion; downregulation of neurotransmitter secretion
Parent terms: is a regulation of neurotransmitter secretion; is a negative regulation of neurotransmitter transport; is a negative regulation of secretion by cell
Regulates: negatively regulates neurotransmitter secretion
Child terms with annotated genes: negative regulation of spontaneous neurotransmitter secretion (1)
